# MYRF (myelin regulatory factor)

Organism: Homo sapiens
Source: ChEA3 tissue library, osteoblast
Content: genes co-expressed with the factor in samples of this tissue

Co-expressed genes (300):
ABI3, LARGE2, NUP210, KLHL23, CKMT1A, XRCC6, ARAP2, UCP2, CADM4, NUP93, PKN3, NLRP3, MYBL2, IL2RB, NCAPD2, HDAC3, ZYG11A, NFE2L3, EFTUD2, GTF3C5, EMID1, HPCAL4, GOT2, FAM169A, SLC37A4,
CPVL, HERC5, MASTL, PSMD3, SCN4B, KPNA2, CGN, AURKB, HID1, MACROH2A1, CKMT1B, DMBT1, SMARCB1, MCM2, TUBA1B, NUP85, PRMT5, NCAPH, NRGN, SINHCAF, RPA1, FANCG, RPRML, TRAP1, PIK3AP1,
PTMA, GART, INPP5J, RPS6KA1, MCM7, TUBB4B, PPIA, F12, RFWD3, HNRNPC, XRCC5, CACNG6, KCNG3, MCIDAS, LIG1, SOX15, KIF2C, AIF1L, MYO5C, NELFCD, CDC23, POLA2, VPS33A, MCM3, HASPIN,
DENND1C, GINS1, PPP2R5D, F11R, POLE3, KCNAB3, DIPK1B, PLS1, RP11-544M22.13, SF3A3, GEMIN4, FANCI, NUP88, EHD4, PM20D2, GAPDH, USP39, EXOSC2, RACK1, GABRD, EEF1G, CLDN5, PA2G4, NRARP, JPT2,
SLC38A3, CCNB1, ASF1B, FANCD2, RACGAP1, TRAIP, POLR2D, IFNLR1, DRD2, QARS, RBBP7, RUVBL2, MAP3K9, GCK, CSAG2, TIMELESS, TDP1, EIF4A1, FOXA3, EEF1A1, C1QL4, RFC5, ZDHHC22, RBMX, PLK1,
ELAC2, FSD1, PUDP, CCT7, HMGN2, ALOX5, DHFR, CSTF1, NUP107, IMPDH2, CYP2S1, DNA2, SCN5A, WRAP53, CEP72, FMNL1, JUP, ILF2, GINS4, BRME1, UBE2C, PRKCQ, PIK3CD, ILRUN, CCT2,
TUBB4A, SACK1D, GLO1, TP53, TPX2, RTCB, SLC19A1, KIF22, CSE1L, VANGL2, UBA2, RRM2, SH3BP1, BUB1, JPT1, BIRC5, GYG2, CDC20, CDC25C, PFAS, ORC1, CDCA7, HNRNPK, EIF4A3, ATP5F1B,
CCT4, PRPF19, PDCD2L, NIPSNAP1, ETV4, RHBDL3, RAE1, ERAL1, PPP1CA, SAE1, SALL2, OAS3, SNRNP40, AP1M2, GFRA3, RAB39A, NDC1, MELK, TUFM, USP18, INPP5D, STOX1, UTP4, CCT3, POC1A,
DHRS11, UCP1, PKM, RBBP4, MCRS1, EIF3D, SHMT1, TIE1, CDK5RAP1, UNG, MYBPC2, YWHAE, GRIP1, WBP11, TRIP13, UBB, KIF4A, MX1, GTPBP1, DBF4B, UQCRC1, NPLOC4, POLD1, TMCC3, MTHFD1,
RBPMS2, MRPL49, EFNA1, CPSF3, FN3KRP, CDCA8, TACC3, RFC3, MCM5, GRHL3, ADSL, FOXM1, HMCES, COL2A1, MSLN, RPL4, TNIP1, NUP155, RECQL4, RIGI, IFIT3, SSRP1, HMMR, CCNB2, RUVBL1,
WDR75, IFIT1, HDGF, MSH2, CDK2, DBNDD1, ARRB2, DDX19B, TK1, PAICS, CDK4, CLPSL2, BCAN, RAD54L, PRMT1, DCTN2, TRIM28, CDC45, HOXB4, ZWINT, THOP1, OR7E11P, RAB15, AC243790.1, MRPS2,
DEPDC1B, ARHGAP40, PARP2, NOP56, RAD18, SUV39H1, TUBG1, FOXRED1, CDCA5, DNM2, FGFR4, ARRB1, CAMSAP3, TNFRSF8, RASGRF1, POLD2, VGF, APEX2, DDX28, EZR, PSME1, SLITRK3, SLC25A10, RNF157, USP11
